# uridine phosphorylase activity

Organism: Canis lupus familiaris
Source: Gene Ontology annotations
Aspect: molecular function
Evidence codes: IEA electronic annotation

Catalysis of the reaction: uridine + phosphate = uracil + alpha-D-ribose 1-phosphate.

Genes annotated directly (1):
- UPP1 (uridine phosphorylase 1): enables, IEA

Identifier: GO:0004850
Parent terms: is a pyrimidine-nucleoside phosphorylase activity
